bronchus development
Mus musculus, Gene Ontology annotations

The biological process whose specific outcome is the progression of a bronchus from an initial condition to its mature state. This process begins with the formation of the bronchus and ends with the mature structure. The bronchus is the portion of the airway that connects to the lungs.

Identifier: GO:0060433
Parent terms: is a respiratory tube development; part of respiratory system development
Child terms with annotated genes: bronchus morphogenesis (2); lobar bronchus development (6); bronchus cartilage development (2)
Aspect: biological process
Evidence codes: IMP mutant phenotype; ISO sequence orthology

Genes annotated directly (2):
- Tgfbr2 (transforming growth factor, beta receptor II): acts upstream of or within, IMP (results in development of main bronchus) PMID:18990706
- Bmp4 (bone morphogenetic protein 4): acts upstream of or within, ISO PMID:8674409

Further genes annotated to more specific terms (9):
Adamtsl2 Agr2 Cmtm6 Hoxa5 Sox9 Spdef Srf Tulp3 Wnt7b
